Curated Gene Ontology annotations of one organism
Evidence codes: ISS sequence or structural similarity

host cell cytoplasm (cellular component, GO:0030430)
- A3FMB2 (Genome polyprotein): located in, ISS

host cell cytoplasmic vesicle membrane (cellular component, GO:0044162)
- A3FMB2: located in, ISS

host cell membrane (cellular component, GO:0033644)
- A3FMB2: located in, ISS

host cell mitochondrial outer membrane (cellular component, GO:0044193)
- A3FMB2: located in, ISS

5'-3' RNA polymerase activity (molecular function, GO:0034062)
- A3FMB2: enables, ISS

ribonucleoside triphosphate phosphatase activity (molecular function, GO:0017111)
- A3FMB2: enables, ISS

Organism: Human hepatitis A virus Hu/China/H2/1982
